Organism: Rattus norvegicus
Source: miEAA, miRWalk GO mature

microRNAs (6):
- rno-miR-100-5p
- rno-miR-99a-5p
- rno-miR-99b-5p
- rno-miR-30a-3p
- rno-miR-383-5p
- rno-miR-223-3p

microRNA set: GO0050891 multicellular organismal water homeostasis
